Gene list: Encephalitis
Species: Homo sapiens
Database: Enrichr library Jensen DISEASES
Set type: genes associated with a disease
Resource: http://diseases.jensenlab.org/

Genes (49):
AKT3, AMPH, AQP4, BEAN1, CCL2, CCL3, CCL5, CCR5, CD4, CD40LG, CD68, CD8A, CNTN1, CNTN2, CNTNAP2, CXCL10, CXCL9, DDX41, DPP6, DPYSL5, EARS2, ERVV-1, ERVW-1, GAD2, GRIN1,
GRIN2B, GSR, IFNA1, IFNAR1, IFNB1, IFNG, IGLON5, IL10, IL17A, IL2, IL4, IRF3, ITIH4, LGI1, MOG, PNMA2, RAF1, SH2D3A, SH2D3C, SMUG1, STAT1, TLR3, UNC93B1, ZNF175
